regulation of hippo signaling
Homo sapiens, Harmonizome dataset GO Biological Process Annotations 2015

Any process that modulates the frequency, rate or extent of hippo signaling. (Gene Ontology, GO_0035330)

Link: http://amigo.geneontology.org/amigo/term/GO:0035330
Set type: biological process

Genes (9):
AJUBA, LIMD1, NEK8, NF2, SOX11, WTIP, WWC1, WWC2, WWC3
